Organism: Danio rerio
Source: Gene Ontology annotations
Aspect: molecular function
Evidence codes: IBA biological aspect of ancestor; ISS sequence or structural similarity

Genes annotated directly (2):
- slc38a2 (solute carrier family 38 member 2): enables, ISS
- si:ch211-283g2.1 (si:ch211-283g2.1): enables, IBA

Further genes annotated to more specific terms (15):
- si:ch211-117c9.5 (si:ch211-117c9.5)
- si:ch211-132b12.2 (si:ch211-132b12.2)
- si:ch211-132b12.3 (si:ch211-132b12.3)
- si:ch211-132b12.6 (si:ch211-132b12.6)
- slc1a2b (solute carrier family 1 member 2b)
- slc1a6 (solute carrier family 1 member 6)
- slc38a7 (solute carrier family 38 member 7)
- slc6a14 (solute carrier family 6 member 14)
- slc6a15 (solute carrier family 6 member 15)
- slc6a1a (solute carrier family 6 member 1a)
- slc6a1l (solute carrier family 6 member 1, like)
- slc6a22.1 (solute carrier family 6 member 22, tandem duplicate 1)
- slc6a6a (solute carrier family 6 member 6a)
- slc6a8 (solute carrier family 6 member 8)
- zgc:158427 (zgc:158427)

GO term: amino acid:sodium symporter activity
Enables the transfer of a solute or solutes from one side of a membrane to the other according to the reaction: amino acid(out) + Na+(out) = amino acid(in) + Na+(in).
Identifier: GO:0005283
Synonyms: sodium/excitatory amino acid symporter activity; sodium:amino acid symporter activity
Parent terms: is a amino acid:monoatomic cation symporter activity; is a solute:sodium symporter activity
Child terms with annotated genes: neutral L-amino acid:sodium symporter activity (2); proline:sodium symporter activity (2); gamma-aminobutyric acid:sodium:chloride symporter activity (10); neutral, basic amino acid:sodium:chloride symporter activity (1); glutamate:sodium symporter activity (2); alanine:sodium symporter activity (2)
